microRNA set: GO0004652 polynucleotide adenylyltransferase activity
Species: Mus musculus
Database: miEAA, miRWalk GO mature

microRNAs (8):
mmu-miR-149-5p mmu-miR-17-5p mmu-miR-190a-5p mmu-miR-301b-3p mmu-miR-30e-5p mmu-miR-340-5p mmu-miR-425-5p mmu-miR-758-3p
